Organism: Macaca mulatta
Source: Gene Ontology annotations
Aspect: biological process
Evidence codes: IBA biological aspect of ancestor

Genes annotated directly: involved in, IBA (4):
- FANCB (FA complementation group B)
- NIPBL (NIPBL cohesin loading factor)
- RAD21 (RAD21 cohesin complex component)
- RAD21L1 (RAD21 cohesin complex component like 1)

GO term: replication-born double-strand break repair via sister chromatid exchange
The repair of a replication-born double-strand DNA break in which the DNA molecule is repaired using the homologous sequence of the sister chromatid which serves as a template to repair the breaks.
Identifier: GO:1990414
Synonyms: replication-born DSB repair by SCE
Parent terms: is a double-strand break repair via homologous recombination
